# high-affinity IgG receptor activity

Organism: Macaca mulatta
Source: Gene Ontology annotations
Aspect: molecular function
Evidence codes: IEA electronic annotation

Combining with high affinity with an immunoglobulin of an IgG isotype via the Fc region, and transmitting the signal from one side of the membrane to the other to initiate a change in cell activity.

Genes annotated directly (1):
- FCGR1A (Fc gamma receptor Ia): enables, IEA

Identifier: GO:0019771
Synonyms: high affinity IgG receptor activity
Parent terms: is a IgG receptor activity
